Organism: Arabidopsis thaliana
Source: Gene Ontology annotations
Aspect: molecular function
Evidence codes: IBA biological aspect of ancestor; IDA direct assay; IEA electronic annotation; IMP mutant phenotype; ISS sequence or structural similarity

Genes annotated directly (23):
- AT4G36860 (LIM domain-containing protein): enables, IDA PMID:25757472; ISS; IBA; IEA
- RAD23C (Rad23 UV excision repair protein family): enables, IDA PMID:20086187; IBA; IEA
- RPN1A (26S proteasome regulatory subunit S2 1A): enables, IDA PMID:19292762
- DA1 (DA1): enables, IDA PMID:18483219; IBA; IEA
- AT5G04920 (EAP30/Vps36 family protein): enables, IDA PMID:27879389; IEA
- AT5G06110 (DnaJ and myb-like DNA-binding domain-containing protein): enables, IDA PMID:27630184
- AT1G20110 (RING/FYVE/PHD zinc finger superfamily protein): enables, IDA PMID:25438943; IEA; IBA
- AT1G15130 (Endosomal targeting BRO1-like domain-containing protein): enables, IMP PMID:26324913
- AT5G14540 (basic salivary proline-rich-like protein (DUF1421)): enables, IDA PMID:38324104
- RAD23A (Rad23 UV excision repair protein family): enables, IDA PMID:20086187; IBA; IEA
- AT3G01560 (proline-rich receptor-like kinase, putative (DUF1421)): enables, IDA PMID:38324104; IBA
- DAR2 (DA1-related protein 2): enables, ISS; IBA
- ELC (Ubiquitin-conjugating enzyme/RWD-like protein): enables, IDA PMID:17090720; IBA
- AT1G06210 (ENTH/VHS/GAT family protein): enables, IDA PMID:24316203; IEA
- AT4G10790 (UBX domain-containing protein): enables, IDA PMID:30087208; IBA
- DAR7 (DA1-related protein 7): enables, ISS; IBA
- AT2G38410 (ENTH/VHS/GAT family protein): enables, IDA PMID:24316203; IEA
- AT4G34660 (SH3 domain-containing protein): enables, IDA PMID:28584166
- BRIZ2 (zinc finger (C3HC4-type RING finger) family protein): enables, IDA PMID:20810661; IEA
- RAD23D (Rad23 UV excision repair protein family): enables, IDA PMID:20086187; IBA; IEA
- NBR1 (ubiquitin-associated (UBA)/TS-N domain-containing protein / octicosapeptide/Phox/Bemp1 (PB1) domain-containing protein): enables, IDA PMID:21606687
- RAD23B (Rad23 UV excision repair protein family): enables, IDA PMID:20086187; IBA; IEA
- DAR6 (DA1-related protein 6): enables, ISS; IBA

Genes annotated directly: enables, IBA (35):
- AT1G14570 (UBX domain-containing protein)
- AT1G28120
- AT1G59550 (UBX domain-containing protein)
- AT1G69400 (Transducin/WD40 repeat-like superfamily protein)
- AT2G32350 (Ubiquitin-like superfamily protein)
- AT2G33000 (ubiquitin-associated (UBA)/TS-N domain-containing protein-like protein)
- AT2G33010 (Ubiquitin-associated (UBA) protein)
- AT2G38830 (Ubiquitin-conjugating enzyme/RWD-like protein)
- AT3G21660 (UBX domain-containing protein)
- AT4G00752 (UBX domain-containing protein)
- AT4G03360
- AT4G03370
- AT4G05230 (Ubiquitin-like superfamily protein)
- AT4G05240 (Ubiquitin-like superfamily protein)
- AT4G05250 (Ubiquitin-like superfamily protein)
- AT4G05260 (Ubiquitin-like superfamily protein)
- AT4G05310 (Ubiquitin-like superfamily protein)
- AT4G14245 (structural constituent of ribosome protein)
- AT4G14250 (structural constituent of ribosome protein)
- AT4G23040 (Ubiquitin-like superfamily protein)
- AT7SL-1 (7SL RNA1)
- BUB3.1 (Transducin/WD40 repeat-like superfamily protein)
- BUB3.2 (Transducin/WD40 repeat-like superfamily protein)
- DAR3 (DA1-related protein 3)
- DAR4 (DA1-related protein 4)
- DAR5 (DA1-related protein 5)
- ELC-Like (ELCH-like protein)
- EVE1
- PUX3 (UBA/UBX domain protein)
- PUX4 (plant UBX domain containing protein 4)
- PUX5 (serine/threonine protein phosphatase 2A 55 kDa regulatory subunit B prime gamma)
- RAE1 (Transducin/WD40 repeat-like superfamily protein)
- SAY1 (Ubiquitin-like superfamily protein)
- VPS28-1 (vacuolar protein sorting-associated protein-like protein)
- VPS28-2 (Vacuolar protein sorting-associated protein VPS28 family protein)

Genes annotated directly: enables, IEA (17):
AT1G21380 AT1G27752 AT1G76970 AT1G80040 AT3G08790 AT3G16270 AT4G32760 AT5G01760 AT5G16090 AT5G16880 AT5G32440 AT5G53330 AT5G63640 CID5 CID6 RIN2 RIN3

Further genes annotated to more specific terms (1):
- UBP14 (ubiquitin-specific protease 14)

GO term: ubiquitin binding
Binding to ubiquitin, a protein that when covalently bound to other cellular proteins marks them for proteolytic degradation.
Identifier: GO:0043130
Parent terms: is a ubiquitin-like protein binding
Child terms with annotated genes: linear polyubiquitin binding (1)
